Organism: Rattus norvegicus
Source: Gene Ontology annotations
Aspect: biological process
Evidence codes: IBA biological aspect of ancestor; IEA electronic annotation; ISO sequence orthology; ISS sequence or structural similarity

Genes annotated directly (5):
- Lamp2 (lysosome associated membrane protein 2): involved in, ISS; ISO
- Sorl1 (sortilin related receptor 1): involved in, ISS; IEA; ISO
- Tpp1 (tripeptidyl peptidase 1): acts upstream of or within, ISO | involved in, IBA
- Vma12 (vacuolar ATPase assembly factor VMA12): involved in, ISS; IEA; ISO
- Plbd1 (phospholipase B domain containing 1): involved in, ISS; IEA; ISO

Genes annotated directly: acts upstream of or within, ISO (7):
Grn, Tmem106b, Psap, Dpp7, Slc17a9, Ap5z1, Mfsd8

Genes annotated directly: involved in, ISO (4):
- Smurf1 (SMAD specific E3 ubiquitin protein ligase 1)
- Vps13a (vacuolar protein sorting 13 homolog A)
- Vma22 (vacuolar ATPase assembly factor VMA22)
- Cln3

Genes annotated directly: involved in, IEA; ISO (4):
- Ctsh (cathepsin H)
- Cst7 (cystatin F)
- Smurf2 (SMAD specific E3 ubiquitin protein ligase 2)
- Gba1 (glucosylceramidase beta 1)

GO term: lysosomal protein catabolic process
Any cellular protein catabolic process that takes place in a lysosome.
Identifier: GO:1905146
Synonyms: cellular protein breakdown in lysosome; cellular protein catabolic process in lysosome; cellular protein catabolism in lysosome; cellular protein degradation in lysosome; lysosomal protein catabolism; lysosomal protein degradation
Parent terms: is a protein catabolic process in the vacuole
